Organism: Homo sapiens
Source: Harmonizome dataset DISEASES Curated Gene-Disease Association Evidence Scores
Set type: disease
Association: gene-disease associations by integrating evidence from manual literature curation
Measurement: association by literature curation

Genes (14):
- SCN2B (sodium voltage-gated channel beta subunit 2)
- NPPA (natriuretic peptide A)
- SCN4B (sodium voltage-gated channel beta subunit 4)
- KCNJ2 (potassium inwardly rectifying channel subfamily J member 2)
- NUP155 (nucleoporin 155)
- KCNQ1 (potassium voltage-gated channel subfamily Q member 1)
- GJA5 (gap junction protein alpha 5)
- GATA5 (GATA binding protein 5)
- KCNE2 (potassium voltage-gated channel subfamily E regulatory subunit 2)
- SCN3B (sodium voltage-gated channel beta subunit 3)
- KCNA5 (potassium voltage-gated channel subfamily A member 5)
- SCN5A (sodium voltage-gated channel alpha subunit 5)
- ABCC9 (ATP binding cassette subfamily C member 9)
- SCN1B (sodium voltage-gated channel beta subunit 1)

Gene set: familial atrial fibrillation
An atrial fibrillation that has_material_basis_in autosomal dominant inheritance of the familial atrial fibrillation (ATFB) genes. (Human Disease Ontology, DOID_0050650)
